GO term: estrogen biosynthetic process
Species: Gallus gallus
Database: Gene Ontology annotations
Description: The chemical reactions and pathways resulting in the formation of estrogens, C18 steroid hormones that can stimulate the development of female sexual characteristics. Also found in plants.
Identifier: GO:0006703
Synonyms: estrogen anabolism; estrogen biosynthesis; estrogen formation; estrogen synthesis; oestrogen biosynthesis; oestrogen biosynthetic process
Parent terms: is a estrogen metabolic process; is a hormone biosynthetic process; is a steroid hormone biosynthetic process
Aspect: biological process
Evidence codes: IEA electronic annotation

Genes annotated directly: involved in, IEA (7):
- CYP19A1 (cytochrome P450 family 19 subfamily A member 1)
- DHRS11 (dehydrogenase/reductase 11)
- HSD17B1 (hydroxysteroid 17-beta dehydrogenase 1)
- HSD17B12 (hydroxysteroid (17-beta) dehydrogenase 12)
- HSD17B2 (hydroxysteroid 17-beta dehydrogenase 2)
- HSD17B7 (hydroxysteroid 17-beta dehydrogenase 7)
- RDH8L2 (retinol dehydrogenase 8 like 2)
